Gene list: PMC3806867-pone.0077232.s004.xlsx-VENNTURE Gene List UP-27
Species: Homo sapiens
Database: Enrichr library Rummagene signatures
Study: PMC3806867
Set type: gene sets mined from supplementary tables of open-access papers
Resource: https://rummagene.com/

Labelled up (9):
- BNIP3L (BCL2 interacting protein 3 like)
- DSP (desmoplakin)
- MARF1 (meiosis regulator and mRNA stability factor 1)
- OSGIN2 (oxidative stress induced growth inhibitor family member 2)
- PAM (peptidylglycine alpha-amidating monooxygenase)
- PATJ (PATJ crumbs cell polarity complex component)
- PICALM (phosphatidylinositol binding clathrin assembly protein)
- PPA2 (inorganic pyrophosphatase 2)
- SNAP23 (synaptosome associated protein 23)
